Organism: Mus musculus
Source: TransmiR v3, literature

Activated microRNAs (4):
- mmu-mir-142: PMID 26436920
- mmu-mir-146b: PMID 27780686
- mmu-mir-342: PMID 27245778
- mmu-mir-34a: bone marrow-derived macrophages, ChIP, Luciferase reporter assay; PMID 32345320

Transcription factor: Stat6 (signal transducer and activator of transcription 6)
